Transcription factor: xbp-1 (X-box-binding protein 1)
Organism: Caenorhabditis elegans
Source: TFLink, small- and large-scale evidence

Targets (1192):
cebp-2, romo-1, lin-40, nol-10, idhb-1, srd-4, dct-18, cox-6C, snpc-3.4, ostb-1, cids-2, enu-3.1, mrpl-1, timm-23, sym-4, ckb-2, rps-11, sqd-1, pph-4.1, ile-1, rpl-8, gsp-2, snx-3, usp-3, ced-5,
plin-1, rpa-2, gss-1, pdi-1, ceclc-5, srr-10, unc-59, pptr-2, pdi-2, dld-1, rbm-7, mrps-35, ears-2, gfl-1, dhs-25, hrpf-2, mrpl-37, dpy-22, myrf-1, vnut-1, mans-3, srh-16, sec-24.1, arrd-19, ima-2,
unc-50, nxf-1, nstp-10, zipt-11, nog-1, tag-322, gfi-3, rpl-4, cdc-48.1, snx-13, mig-22, hex-3, mrps-31, let-754, ekl-1, dip-2, rfc-4, slc-30A5, pms-2, his-41, rbbp-5, taf-11.3, ttr-16, pab-1, ubh-4,
lmtr-3, zyg-1, unc-69, hcp-3, emb-5, glr-6, tsp-21, kbp-4, tag-280, ints-11, rpl-30, aps-3, smu-2, dnj-19, mrps-16, pfd-4, lpd-7, fust-1, acl-1, copd-1, spn-4, haf-2, ins-39, nmad-1, gbas-1,
vha-8, sec-61.B, pdhk-2, pcn-1, copb-2, ztf-17, pfs-2, taf-12, atp-5, cct-5, FKBP-2, spas-1, lin-23, clpp-1, nefr-1, mboa-7, rps-10, nprt-1, ufbp-1, rheb-1, fipr-17, mppb-1, twk-5, nuo-6, tsp-12,
zipt-9, pak-2, ippk-1, slrp-1, gly-9, pvf-1, npp-13, let-391, cnnm-2, ubq-2, scc-1, rpl-31, cku-80, trap-2, smr-1, gad-1, ubc-6, rps-7, fbxa-141, xpo-2, hst-1, mrpl-45, tomm-20, cdc-73, exos-3,
rps-12, cyb-1, vha-12, ubc-3, rft-2, gcna-1, gly-5, farl-11, pfd-5, exos-8, fkb-1, rad-51, polh-1, tbcd-1, snb-1, suco-1, fkb-6, fau-1, stc-1, klp-18, pch-2, sec-61.G, zwl-1, rde-2, abhd-11.2,
fbxb-85, lem-3, eftu-2, pig-1, gcn-1, tufm-2, epg-6, cdt-1, cup-2, tag-281, dnj-14, set-4, eif-3.B, adah-1, swp-1, abi-1, xbx-3, fbxb-88, ddx-17, rrf-2, wdr-5.3, pash-1, tag-229, tftc-1, grp-1,
mdf-1, smu-1, metl-1, krr-1, kel-3, coa-4, ify-1, xnd-1, ech-5, ppm-1.G, cee-1, dvc-1, madf-8, cyc-1, snr-6, mrps-7, cgh-1, exos-9, nhr-119, aqp-10, mrps-18B, nhr-47, rpl-5, eif-3.C, gcn-2,
pinn-1, hcp-6, chmp-7, trm-2A, cdkr-3, cox-14, strm-1, attf-2, atp-1, bli-6, npp-2, lev-9, dnj-22, tofu-5, ints-4, pas-3, nhr-142, daf-3, rps-21, oga-1, hda-11, zipt-1, hmg-4, let-607, rpsa-1,
algn-5, lin-49, rpb-3, mom-1, rsp-6, spo-11, rbd-1, rad-23, rbc-2, cogc-4, pho-11, sto-4, tiar-1, rpn-2, tatn-1, paa-1, rde-4, cdc-14, nbet-1, efl-1, cpf-1, mekk-3, wapl-1, gmeb-1, rsa-2,
athp-1, mtss-1, nhr-32, eif-3.I, evl-14, mcm-7, ehbp-1, ddp-1, daf-10, lin-9, try-5, rnf-121, nlp-4, ivd-1, rplp-0, tmed-4, cdk-9, mrps-17, cct-1, nhr-34, nap-1, patr-1, serp-1.1, sas-4, npp-20,
eel-1, ric-19, eef-1A.1, ubxn-3, cyn-8, gna-1, pdp-1, rad-54.L, slc-30A9, atfs-1, otub-2, nhr-180, ubxn-1, rps-20, ostd-1, sop-3, frg-1, emc-6, algn-6, pdi-3, dnj-28, pqn-39, cdl-1, drr-2, micu-1,
dxbp-1, maph-1.1, aipl-1, rps-15, sucl-1, ech-2, act-2, mtcu-2, ttll-4, cup-14, aha-1, rsl-24D1, aly-2, dpy-23, chch-3, mcd-1, bath-42, tin-13, pir-1, emb-4, ctf-4, mrpl-17, calf-1, lin-15B, ifg-1,
git-1, ego-2, rpl-13, cdk-5, trap-1, ceh-38, set-2, prmt-1, panl-3, phm-2, mcm-10, hyls-1, sep-1, lpd-6, nhr-49, him-17, abce-1, nol-6, ndc-80, drap-1, col-2, his-1, aagr-3, rpl-37A, rpl-26,
usp-39, fan-1, dao-5, hrpa-1, ent-6, usp-48, asb-2, exos-4.1, sorf-1, hst-2, glit-1, sec-5, rps-9, bmy-1, piit-1, rcor-1, cel-1, csb-1, atf-6, lact-9, tpp-2, pals-22, ssb-1, mesp-1, arf-6,
abcf-3, psf-2, ran-3, cox-10, imp-2, rom-5, tmed-10, timm-17B.1, dpy-27, misc-1, cup-5, lis-1, coa-3, csc-1, ift-43, ppm-1.A, cog-1, nhr-68, cpna-5, mep-1, cJTB-like, sftb-1, pcrg-1, wdr-5.1, hil-3,
rbg-3, lin-35, rsr-1, gcc-1, orc-1, mrpl-55, tag-353, lsm-7, sel-9, unc-14, sor-3, phb-1, ucr-2.2, hach-1, clu-1, sas-5, egl-21, cyl-1, pqn-87, aps-1, rab-18, asg-2, mig-5, tos-1, sco-1,
pbs-1, shc-1, attf-3, act-3, dhhc-14, zfp-3, crh-1, spcs-3, tin-9.1, pcmd-1, cap-2, hda-6, cogc-3, dhhc-10, sgt-1, dot-1.1, sar-1, mrpl-49, rtfo-1, chk-1, knl-3, lsm-5, C51G7.1, nfi-1, zip-1,
rpl-21, tag-340, col-38, mdt-6, npp-3, ncs-2, nol-56, atf-4, spat-2, atg-9, tmem-131, mafr-1, syf-2, agef-1, ska-3, akap-17A, htz-1, unc-16, rnr-1, tsn-1, agl-1, sir-2.1, nrde-2, cap-1, atg-18,
bath-36, pas-1, dli-1, mrpl-18, mys-1, smgl-2, sec-3, arv-1, mcrs-1, vps-51, hira-1, umps-1, ipla-2, spc-1, clec-104, pafo-1, snr-3, cyn-10, ain-1, rps-13, hsp-4, ufd-2, ero-1, gale-1, atg-3,
szy-20, spe-39, teg-1, scc-3, ubl-5, npp-15, cyy-1, mrpl-12, lst-6, hip-1, snpn-1, vps-28, pqn-41, trpp-10, fars-1, jtr-1, uba-5, scc-2, ruvb-1, cul-3, swsn-1, shk-1, sel-1, rme-1, eif-3.D,
ubc-9, sre-1, mbf-1, npr-23, flcn-1, gst-43, rsd-3, pqn-21, emr-1, immt-1, sti-1, lsy-12, larp-1, smc-3, figl-1, vps-25, mrps-24, ntl-11, rps-27A, fah-1, nurf-1, rom-4, trr-1, zig-7, epn-1,
nrde-4, uggt-1, haf-6, cdf-1, ppm-1.D, fbxc-23, pus-1, vha-13, cls-2, immp-1, rpn-11, din-1, rsu-1, vha-15, nduf-7, maa-1, sec-23, plp-1, pro-3, taf-7.2, dnj-29, mrps-25, let-630, gob-1, cor-1,
apy-1, vps-60, srh-2, uba-2, baf-1, rpl-11.2, srpa-68, madf-11, ubxn-2, unc-85, his-3, sdha-1, cnb-1, dcn-1, rae-1, sod-1, sys-1, rpl-35A, pde-12, natb-1, supr-1, isw-1, dnc-3, atg-16.1, tag-342,
lin-54, manf-1, zyg-8, erp-44.1, epg-7, chd-7, rbm-39, pisy-1, sur-2, trap-3, fld-1, cyn-3, glo-4, wdr-12, snr-1, tipn-1, pfd-3, hxk-2, rpl-36A, acdh-13, pqbp-1.1, tag-72, atg9, ttc-7, hinf-1,
dnc-1, zip-11, ztf-7, kup-1, ints-2, exoc-7, tbck-1, act-1, col-185, eef-1B.1, eif-2Bepsilon, ran-4, erh-1, tbc-14, copa-1, rbg-2, mdt-22, rad-54.L2, algn-14, cct-2, tag-123, cav-2, gex-3, copg-1, dnsn-1,
dbt-1, gst-27, fcd-2, ekl-4, zip-2, ndx-6, sds-22, atp-3, cest-5.1, cyn-1, ccz-1, atg-16.2, eef-1B.2, ppgn-1, mrps-28, fipp-1, cogc-2, copz-1, lntl-1, kle-2, mcm-4, aco-2, rps-8, orc-5, Y74C10AM.1,
xbp-1, dcs-1, rsp-5, elb-1, wdr-46, hpr-17, lin-38, rps-3, rpoa-12, mpz-5, npp-8, pkg-2, rpn-7, ags-3, fbxc-44, rfp-1, syx-5, nhl-3, cec-5, madf-9, sam-4, mre-11, cpn-3, usp-14, dnj-11,
rpb-7, snr-2, trm-1, nfx-1, erm-1, riok-2, dnj-9, par-2, rpl-23A.2, puf-9, pabp-2, rsp-7, mma-1, set-16, vha-9, mdt-26, rpl-12, swsn-4, mek-5, csn-1, tin-9.2, pri-2, arx-3, fem-2, pfd-6,
dagl-2, smc-5, pab-2, rpl-18, tasp-1, rga-8, tre-1, abhd-12, jmjd-1.2, rpl-15, ccch-3, hpo-18, ergi-3, ubr-4, sec-16A.2, adm-4, dhs-8, abtm-1, rpl-17, eif-6, lonp-1, lin-28, idhg-1, cts-1, wwp-1,
chin-1, rbm-5, sop-2, vig-1, ept-1, rpl-19, rde-3, ndk-1, mff-2, tmbi-4, rpb-12, hrpu-2, mics-1, jmjc-1, cox-5A, math-33, cmk-1, csn-5, smcr-8, calu-1, hxk-3, hsp-3, hat-1, tcer-1, daf-31,
crt-1, aps-2, rbm-3.2, sel-10, rpl-38, rbm-12, acin-1, mib-1, snr-4, grk-1, dcap-1, dnj-10, pqn-80, rpl-18A, cox-5B, arid-1, nhx-5, rps-29, jun-1, rpl-39, phb-2, alg-5, mvk-1, spcs-2, ttb-1,
usip-1, dhhc-7, atp-4, rcq-5, lron-10, mak-2, dscc-1, rpl-32, lin-53, nhr-78, app-1, rnp-2, mes-2, iff-2, rnp-6, pbs-7, arle-14, tub-2, ced-9, gcy-33, mev-1, cpt-2, spd-1, ife-2, tgn-38,
ekl-6, cye-1, cpf-2, fubl-2, rgs-2, ttc-37, grld-1, lep-2, col-72, spcs-1, sqv-6, cyn-7, rsr-2, haf-3, wee-1.3, dcp-66, tbcb-1, taf-8, aka-1, atad-3, mask-1, ckb-4, rde-10, hrpu-1, ubql-1,
smg-8, smc-4, mrpl-44, daf-15, knl-1, rsp-8, ire-1, prpf-4, tbb-1, praf-3, btbd-10, prp-19, adm-2, lst-5, emb-1, hrpk-1, exos-2, lnp-1, rfl-1, phf-14, mei-1, cept-2, cpsf-1, abhd-5.2, rpl-28,
ska-1, cec-3, nol-58, fubl-3, lsm-1, smo-1, lpd-9, riok-1, lin-13, gei-6, npp-22, pole-1, mrpl-47, dnj-16, spg-7, rpb-11, nos-3, mcm-2, rpb-5, ppm-1.H, cyc-2.1, lpd-2, cdk-12, cls-3, rpt-2,
phip-1, nhl-2, ldp-1, lin-46, ama-1, gmps-1, rps-17, ubc-25, elpc-2, ari-1.4, pdi-6, swsn-3, cdc-6, ile-2, clic-1, ikke-1, mccc-1, cox-6B, spk-1, plrg-1, hpo-11, ets-6, uev-1, npp-7, SRP54,
ogt-1, smg-2, lsy-13, bir-1, ruvb-2, mai-2, rrsr-1, kbp-3, rpl-14, hsp-60, ima-1, rpn-12, sec-12, cic-1, rpl-10L, mrpl-39, rpl-9, iscu-1, scyl-1, reps-1, utp-20, gmn-1, tag-124, fbxa-90, eas-1,
hst-6, sri-5, nas-10, mdh-2, vha-16, hut-1, pqn-70, bet-2, cul-4, rbg-1, his-2, clec-53, vars-1, dna-2, mtm-5, cdk-11.2, prp-8, lmd-2, zip-4, ppfr-1, bag-1, snu-66, nasp-2, sir-2.2, unc-112,
rpl-24, rsp-3, dad-1, ajm-1, frpr-14, hpr-9, jmjd-4, eif-3.E, symk-1, rnh-2, ints-5, txdc-9, snrp-40.1, isy-1, sup-35, jhdm-1, cwc-15, taf-10, cfim-2, impt-1, rps-15A, erfa-3, ani-1, wdr-60, seip-1,
air-2, urm-1, rme-4, twf-2, his-4, dhs-11, thoc-5, mcm-5, clh-5, rps-19, lcmt-1, fzo-1, idh-2, rpn-5, abcf-1, eef-1G, wip-1, dnj-7, smgl-1, npp-19, mif-3, nifk-1, mlcd-1, erfa-1, taf-6.2,
aip-1, eif-3.J, fkb-2, npp-14, mpdu-1, hsr-9, cdk-7, rbm-3.1, nep-26, lig-4, akir-1, bcl-7, mrck-1, sax-1, rpl-34, tag-65, hpo-9, dhs-2, nol-14, atm-1, spr-2, knl-2, mdf-2, tfg-1, xpo-3,
akt-2, nath-10, dnc-2, hmgs-1, sna-2, mrg-1, rpl-23, ccm-3, mrpl-35, pbs-2, hel-1, tofu-1, lin-5, zipt-7.1, mrpl-28, gbf-1, vbh-1, rpl-6, agt-2, piga-1, gpap-1, snu-23, sms-2, malt-1, rib-2,
plp-2, top-2, cct-8, lin-36, dpm-3, rpt-6, ppk-3, enpl-1, arx-7, pdzd-8, col-71, dpy-18, rpl-35, aakg-5, aakb-2, rps-23, osgl-1, egl-30, efr-3, natc-1, imb-1, nra-2, gly-7, dsh-2, tyr-3,
ttc-4, ufd-3, his-48, col-8, ints-6, spe-48, nhr-255, rps-6, ehs-1, ipla-6, mog-4, skih-2, ucr-2.1, ostf-4, rpt-1, sws-1, wve-1, ppfr-2, nuo-2, wrb-1, hpo-29, gsr-1, nuo-1, mlc-5, mel-46,
cisd-3.2, rpl-22, ints-9, aat-3, gtbp-1, mrpl-40, mob-3, unc-40, dlst-1, epg-9, mif-4, unc-23, rack-1, nxt-1, ubxn-4, mdt-1.2, ift-81, rbr-2, pas-4, cash-1, vps-4, set-26, pix-1, calu-2, pelo-1,
tent-5, fbxb-58, uri-1, cyn-4, gtsf-1, mdt-18, ubc-12, srh-89, chst-1, san-1, mog-3, ahsa-1, dus-2, snt-2, mtm-3, cct-7, rde-8
